MITF-related melanoma and renal cell carcinoma predisposition syndrome
Homo sapiens, Orphanet rare diseases and associated genes

MITF-related melanoma and renal cell carcinoma predisposition syndrome is an inherited cancer-predisposing syndrome due to a gain-of-function germline mutation in the MITF gene, associated with a higher incidence of amelanotic and nodular melanoma, multiple primary melanomas and increase in nevus number and size. It may also predispose to co-occurring melanoma and renal cell carcinoma and to pancreatic cancer.

Identifier: ORPHA:293822
Parent terms: is a Inherited cancer-predisposing syndrome

Associated genes (1):
- MITF (melanocyte inducing transcription factor): major susceptibility factor, PMID:22480646 PMID:22012259
